# protein localization to kinetochore

Organism: Mus musculus
Source: Gene Ontology annotations
Aspect: biological process
Evidence codes: IBA biological aspect of ancestor; IEA electronic annotation; IMP mutant phenotype; ISO sequence orthology; ISS sequence or structural similarity

Any process in which a protein is transported to, or maintained at, the kinetochore.

Genes annotated directly (12):
- Aurkb (aurora kinase B): involved in, ISS; IEA; ISO
- Bub3 (BUB3 mitotic checkpoint protein): involved in, ISO
- Cdk1 (cyclin dependent kinase 1): involved in, ISS; IEA; ISO
- Champ1 (chromosome alignment maintaining phosphoprotein 1): involved in, ISS; IBA; IEA; ISO
- Ik (IK cytokine): involved in, ISS; ISO
- Knl1 (kinetochore scaffold 1): acts upstream of or within, ISO | involved in, IEA
- Mtbp (MDM2 binding protein): acts upstream of or within, ISO | involved in, IBA
- Snhg15 (small nucleolar RNA host gene 15): acts upstream of or within, IMP (has input Dsn1; has input Ndc80) PMID:32483152
- Spdl1 (spindle apparatus coiled-coil protein 1): involved in, IEA; ISS; IBA; ISO
- Ttk (Ttk protein kinase): acts upstream of or within, IMP (occurs in oocyte; happens during female meiosis I; has input Mad1l1) PMID:21558374
- Zw10 (zw10 kinetochore protein): involved in, IEA; ISO
- Zwilch (zwilch kinetochore protein): involved in, IBA; IEA; ISO

Further genes annotated to more specific terms (2):
Kntc1, Rcc2

Identifier: GO:0034501
Synonyms: protein localisation to kinetochore
Parent terms: is a protein localization to chromosome, centromeric region; is a protein localization to condensed chromosome
Child terms with annotated genes: chromosome passenger complex localization to kinetochore (1); protein localization to kinetochore involved in kinetochore assembly (1)
